regulation of calcium ion import
Gallus gallus, Gene Ontology annotations

Any process that modulates the rate, frequency, or extent of the directed movement of calcium ions into a cell or organelle.

Identifier: GO:0090279
Parent terms: is a regulation of calcium ion transport
Regulates: regulates calcium ion import
Child terms with annotated genes: positive regulation of calcium ion import (5); negative regulation of calcium ion import (1); regulation of calcium ion import across plasma membrane (1)
Aspect: biological process
Evidence codes: IEA electronic annotation

Genes annotated directly: involved in, IEA (5):
HOMER1 CAV3 CTNNB1 PLPP4 EGF

Further genes annotated to more specific terms (7):
TRPV2, LGALS3, FYN, STC1, PDGFRB, GCG, SLC30A1
